Organism: Homo sapiens
Source: ChEA3 tissue library, colon
Content: genes co-expressed with the factor in samples of this tissue

Co-expressed genes (300):
GPR137C, SCLY, SRD5A1, CFAP251, ANKLE1, CACNA1A, TOGARAM2, FBXO15, KCNV1, PLEKHD1, KCNJ14, NXNL2, MCF2L2, PPP5D1P, RILPL1, CFAP69, ZC3H11D, ZNF780A, SLC1A6, ADAMTS16, CASP14, SFXN2, ERVW-1, AP002962.1, CFAP221,
LCLAT1, CCDC169, TRAPPC3L, CYB5R5, ZNHIT3, RBM28, FGF13, CACNB4, SCRG1, MTRFR, TMEM213, L2HGDH, CTCFL, POTEC, ORC6, PGBD2, TMPRSS11B, SFT2D3, SPATA6L, TMC2, PCDHA4, AP003068.18, ZKSCAN3, CCDC38, CSMD3,
XRCC2, RPS4XP5, OPRM1, KIR3DX1, TCTN1, EFCAB6, CYP46A1, C12orf60, CCDC144A, GLB1L3, RP11-484L7.2, HTRA4, ZYG11A, SPTLC3, LINC02898, KCNA7, XKR5, DRC8, ST8SIA5, ATP5F1AP10, EPPIN, KLRD1, ZFP42, CFAP107, PKD1L2,
RP5-1000K24.2, ADAM32, ZNF37A, ZNF445, PRDM14, TEX35, RCN2, ACOXL, HTN1, GTF2IP7, ANKRD18B, ATAD3C, CTD-2206N4.4, YWHAQP5, RP11-597G23.1, FBXW12, GALR1, TTC7B, SEC14L6, GRM1, KIF6, MGAT4C, AC008072.1, CYP1A2, RP11-574M7.1,
BTBD7P1, CCDC122, DNAH11, PINLYP, SLFN12L, KCNH5, EML6, LCMT2, FAM227A, TCAF2, GRM6, SV2C, CCDC30, RP11-169L17.3, SCD5, ACBD7, ZNF225, TTC34, METTL6, SSTR2, GLIPR1L2, IQCF3, TBC1D7, INTU, CFAP206,
TCF23, CEP43, RP11-484L7.1, SLC24A2, LDHAL6CP, PLA2G4D, ZNF471, HNRNPA1P54, RP11-762H8.2, CNDP1, TPH2, ZNF480, SLC7A14, CLLU1, SLITRK5, CCL16, ZNF99, PDZD7, A2ML1, ADGRD2, CDH7, MEIOC, SULT1C5P, BSND, RGSL1,
CLN5, FYB2, ANKRD20A8P, CYP4F8, TIGD1, CFAP74, EFHC1, CYP27C1, PGBD4, ZNF493, ZNF826P, PARP15, MYO15A, CRPPA, BEST3, CD300LD, DYNAP, C2CD3, FAM228B, TMEM78, OLA1P3, UNC13C, RP11-402K9.1, FAM151B, MORN3,
FAR2P1, CEP89, ARMC10, ZNF37BP, SLC19A4P, CIMIP5, AP006285.1, AP006285.2, CRYBB2P1, CTD-2554C21.2, BEND6, C2orf81, ZNF333, NTRK3, NANOG, FGF12, GBP1P1, KAT7, GVQW1, EFCAB10, CHRNB4, HRH4, RP11-44F14.1, TECRL, ANKRD7,
METTL8, ZNF568, AC004076.7, CMSS1, DENND2C, PLA2G2C, POU5F2, UNC45B, PCDH15, RP11-453N18.1, CCDC144BP, ZNF382, RP11-678L1.1, AP4S1, TPRXL, LRRC69, OR7D2, C2orf92, ANKRD30A, SUCLG2P4, ZNF557, SAG, CCDC81, GOLGA8IP, WTIP,
AGBL1, SLC16A10, CORIN, RP11-358L22.2, AC008132.13, ZNF268, RP11-386I23.1, HYDIN, APELA, FAM47E, RP11-111M22.2, GRM7, SRARP, NWD1, PNLIPRP1, WHAMMP2, RP11-99A14.1, FBXO40, ZSCAN30, ANKRD20A3P, FBXO48, ZNF667, RBM22P2, ZFP82, CRB1,
MTO1, ANKRD20A19P, CFL1P1, NPFFR1, KIN, ZNF716, SLC35D4, CDK4P1, SPATA17, CTD-2062F14.2, ZNF233, LRTM3, HSP90AB7P, RP11-58E21.1, SHISA9, DRC7, DNTTIP2, CHST12, IZUMO1, DELEC1, IRAK1BP1, OR11A1, UNC80, SLC4A8, STK31,
MAS1, ITGB3BP, TNFRSF9, TPTE, LDHAL6A, ZDHHC15, TRIM73, CTB-167G5.6, OR7A5, ZNF626, CTD-2369P2.10, ACTR3B, TRPM8, ANKUB1, MTCO3P21, ZNF562, CFAP92, SCART1, AC000367.1, ZNF365, PAAF1, CPN2, HINFP, ZIK1P1, AC063976.7

Transcription factor: TFAP4 (transcription factor AP-4)
